Organism: Danio rerio
Source: FishEnrichr
Each entry lists genes annotated to a Gene Ontology biological process.

regulation of vacuole organization (GO:0044088): rraga, tbc1d12b, nprl3, nprl2, tbc1d12a, vps16
tube closure (GO:0060606): tdgf1, ccdc85b, adgrg6, bbs9, phactr4b, phactr4a
axon ensheathment in central nervous system (GO:0032291): pard3ab, plp1b, dync1h1, aldh1a2, myrf, il7r, plp1a
stress-activated MAPK cascade (GO:0051403): mapk8b, mapk9, csrp1a, mapk10, mapk14a, mapk14b
neuron projection extension involved in neuron projection guidance (GO:1902284): dcc, ntn1a, col4a6, hnrnpr, col4a5, col19a1
columnar/cuboidal epithelial cell development (GO:0002066): jag1b, cdh23, tmem132e, dctn2, lmx1bb, slc26a2
regulation of synaptic vesicle cycle (GO:0098693): dmxl2, rims4, rims3, rims2a, rims1b, rims2b
hyaluronan metabolic process (GO:0030212): has1, pkhd1l1.1, has2, has3, cemip2
carboxylic acid catabolic process (GO:0046395): pkhd1l1.1, si:dkey-40g16, gusb, cemip2, gnpda2, gnpda1
regulation of biomineral tissue development (GO:0070167): abcc6a, bmp2k, galnt2, enpp1, twist1b, fgf23, ankhb
regulation of spindle organization (GO:0090224): bora, dync1li2, dync1li1, cltcb, cltca, rae1
peptide hormone secretion (GO:0030072): adcyap1a, vipb, park7, ghrh, vip, slc30a8, adcyap1b
regulation of feeding behavior (GO:0060259): mc4r, cfap20, npy, cnr1, ins, agrp
regulation of mesodermal cell differentiation (GO:1905770): eve1, ventx, ved, vox, churc1
RNA destabilization (GO:0050779): mettl16, mettl3, rbm24a, mettl14, ythdf2
pyrimidine deoxyribonucleotide biosynthetic process (GO:0009221): dctd, dtymk, cmpk2, tyms, hddc2, cdadc1
primary neural tube formation (GO:0014020): tdgf1, ccdc85b, bbs9, phactr4b, phactr4a
asymmetric protein localization (GO:0008105): dctn1a, pafah1b1b, pard6gb, crb2a, pals1a, vps18
T cell migration (GO:0072678): LOC567656, cxcl20, gpr183a, cxcl11.7, LOC100334604, ccl25a
histone lysine demethylation (GO:0070076): kdm3b, kdm7aa, jmjd1ca, kdm7ab, jmjd1cb, phf8
negative regulation of apoptotic signaling pathway (GO:2001234): src, bcl2l1, snx13, mcl1b, bcl2b, bcl2a, ppifb, mcl1a
macromolecule catabolic process (GO:0009057): rock2a, capn3b, utp25, clpxb, clpxa
cellular monovalent inorganic anion homeostasis (GO:0030320): xpr1b, fgf23, slc34a1b, slc34a2b, slc34a1a, slc34a2a
cellular divalent inorganic anion homeostasis (GO:0072501): xpr1b, fgf23, slc34a1b, slc34a2b, slc34a1a, slc34a2a
cellular trivalent inorganic anion homeostasis (GO:0072502): xpr1b, fgf23, slc34a1b, slc34a2b, slc34a1a, slc34a2a
nucleotide-sugar biosynthetic process (GO:0009226): uap1l1, mpi, gmppb, pgm3, uap1, gnpnat1, gnpda2, gnpda1
chitin metabolic process (GO:0006030): chia.4, chid1, ovgp1, chs1, si:ch211-226m16, ctbs
RNA stabilization (GO:0043489): gdnfa, vipb, dnd1, vip, rbm24a, meioc
pattern specification involved in pronephros development (GO:0039017): pax8, hnf1bb, wwtr1, mecom, cyp26a1, hnf1ba, pax2a
chondroitin sulfate metabolic process (GO:0030204): chst7, uxs1, chst11, chst3b, chst3a
negative regulation of stress-activated MAPK cascade (GO:0032873): dusp3a, dusp3b, dusp10, aida, si:dkey-175m17
positive regulation of protein localization to membrane (GO:1905477): mief1, stac3, si:ch211-210b2, mffb, mffa
protein acylation (GO:0043543): zdhhc5b, zdhhc5a, zdhhc8b, zdhhc8a, selenok, zdhhc16b, zdhhc16a
lamellipodium organization (GO:0097581): cyfip1, robo4, ablim1a, parvb, ablim1b, dmtn, ablim3, ablim2
regulation of intrinsic apoptotic signaling pathway by p53 class mediator (GO:1902253): rnf2, vax2, vax1, bcl6aa, mdm2, bcor, topbp1
cellular response to ketone (GO:1901655): ptger2b, ptger2a, ndor1, hamp, pck1, pck2, cftr
regulation of glycoprotein biosynthetic process (GO:0010559): necab1, fktn, necab2, necab3, crppa, fkrp
regulation of cAMP-mediated signaling (GO:0043949): adcyap1a, aplnrb, pebp1, gper1, aplnra, adcyap1b
signal transduction by p53 class mediator (GO:0072331): rps29, znf385b, e2f7, jmy, usp10, rps19, batf
anterior/posterior pattern specification involved in kidney development (GO:0072098): pax8, hnf1bb, wwtr1, cyp26a1, hnf1ba, pax2a

Collection: GO Biological Process 2018
